# dorsal-ventral compartment boundary of the haltere disc

Organism: Drosophila melanogaster
Source: Alliance of Genome Resources curated wild-type expression

A compartment boundary that divides the haltere disc into dorsal and ventral compartments.

Genes expressed here (8):
- ct (cut): (third instar larval stage, immunohistochemistry) PMID:21483663
- dally (division abnormally delayed): (third instar larval stage, in situ reporter) PMID:17045257
- vg (vestigial): (wandering third instar larval stage, in situ reporter) PMID:12620980
- Notum (notum): (third instar larval stage, in situ reporter) PMID:21483663
- wg (wingless): (wandering third instar larval stage, immunohistochemistry) PMID:12620980
- bi (bifid): (wandering third instar larval stage, in situ reporter) PMID:12620980
- mir-ban (bantam): (third instar larval stage, in situ reporter) PMID:21483663
- bbg (big bang): (wandering third instar larval stage, in situ reporter) PMID:16423565; (wandering third instar larval stage, RNA in situ) PMID:16423565

Identifier: FBbt:00111529
Parent terms: is a dorsal-ventral compartment boundary of imaginal disc; part of haltere disc
